# retinal vascular disease

Organism: Mus musculus
Source: Rat Genome Database disease ontology annotations
Evidence codes: IMP mutant phenotype

Genes annotated directly (1):
- Ngf (nerve growth factor): IMP PMID:23288991

Further genes annotated to more specific terms (208):
A2m Abca4 Ace Ace2 Acp1 Adipoq Adm Adrb3 Ager Agt Agtr1a Akr1b1 Akt1 Ang Angpt1 Angpt2 Aoc3 Apoa4 Apob Apoc3 Apoe Apoh Aqp1 Aqp4 Atg7
Bap1 Bcor Bdkrb1 Bdnf Becn1 Cald1 Calu Capsl Casp3 Casp9 Cat Ccl2 Ccl5 Ccn1 Ccn2 Ccr5 Cd34 Cd59a Cd59b Cdh5 Cdkal1 Cfb Cfh Cldn1 Clu
Col4a4 Col5a2 Col6a3 Coro1c Crb1 Crp Ctc1 Ctnna1 Ctnnb1 Cx3cr1 Cxcl10 Cxcl12 Cyba Cyp4v3 Dll4 Edn1 Egfr Eln Elovl4 Eng Enpp2 Ep300 Epo F13a1 F2
F3 F5 F7 Fgf2 Flt1 Fuca1 Fzd4 Gad2 Gapdh Gc Ggt1 Gh Glo1 Glul Gstm1 Gstt1 H19 H2-Ab1 H2-Eb1 H2-M2 H2-Q4 Hes1 Hey2 Hfe Hgf
Hif1a Hmox1 Hras Icam1 Igf1 Igf1r Igfbp7 Il10 Il18 Il1a Il1b Il6 Il6ra Ins2 Insr Ireb2 Itga2 Itga4 Itgam Itgb3 Jag1 Kcnj10 Kdm1a Kdr Keap1
Kif11 Lrp5 Lrrc32 Lta Map3k8 Mesp1 Mfn2 Mir126b Mir15a Mir17 Mir21a Mir23a Mir29a Mir320 Mir423 Mir499 Mir93 Mmp2 Mmp9 Mthfr Mysm1 Ndp Nfe2l2 Ngb Nos1
Nos3 Notch1 Nppa Npr3 Nr3c1 Nrp1 Nutf2 Ocln Pdgfb Pdgfrb Pf4 Pgf Pik3cg Plk4 Pon1 Pot1a Pparg Ppargc1a Proc Prss23 Pten Ptger4 Ptpn1 Rbp4 Rcbtb1
Retn Rho Robo1 Serpina3k Serpina4-ps1 Serpine1 Serpinf1 Sgf29 Sirt1 Slit2 Sod1 Sod3 Srsf6 Stn1 Stra6 Tgfbr2 Thbs1 Thy1 Timm44 Tlr4 Tnf Tspan12 Uts2 Vcam1 Vdr
Vegfa Vegfb Vps26a Vtn Vwf Wfs1 Xrcc1 Zfp408

Identifier: DOID:2462
Synonyms: retina circulation disorder
Parent terms: is a vascular disease; is a retinal disease
Child terms with annotated genes: exudative vitreoretinopathy (12); retinal vasculitis (8); retinal ischemia (8); retinal vascular occlusion (22); retinal telangiectasia (10); diabetic retinopathy (175); Retinal Arterial Macroaneurysm (1)
